# Phycobilisome

Organism: Homo sapiens
Source: Harmonizome dataset COMPARTMENTS Text-mining Protein Localization Evidence Scores 2025
Set type: cellular component
Association: protein-cellular component associations from automated text-mining of biomedical literature
Measurement: association by text-mining

Any of the granules, approximately 32 nm x 48 nm and consisting of highly aggregated phycobiliproteins, that are attached in arrays to the external face of a thylakoid membrane in algae of the phyla Cyanophyta and Rhodophyta, where they function as light-harvesting devices in photosynthesis. Excitation energy in the phycobilisome flows in the sequence: phycoerythrin, phycocyanin, allophycocyanin before passing to the antenna chlorophyll of photosystem II. (Gene Ontology, GO_0030089)

Genes (393):
BFSP2, GLMN, FBXO2, RNPEP, MED4, YME1L1, CYP26A1, GPR152, HSPE1, TFCP2, HSPD1, SP100, RPE, CACNA1A, SKP1, MT3, GRPEL1, CPEB1, BCAT1, BLVRA, CA4, CPE, RHOD, GLIS3, NUMBL,
NOC2L, TSPO, HSPB6, NIFK, ADCY10, KCNF1, TBX22, RABGGTB, HMOX1, CENPC, CLPX, RPIA, CLPB, TP53INP1, FBF1, SERPINF2, CA7, ACER3, DDX5, DYNLL1, CLPP, PAF1, CLPS, FDFT1, HMOX2,
MXD3, FDXR, PCBD1, MATN1, NAA11, CUTA, TYRP1, ALDH5A1, TECRL, EPHB2, HSPA4, GNPDA1, ADARB2, CYP2C18, SLC6A8, JPT1, CA5A, PROC, ADARB1, PHKA2, TRO, CBX8, SLC25A23, CLDN4, HLA-DRB5,
HSP90AB1, NUTF2, CA6, SLC26A2, HSP90AA1, HTRA1, CYP24A1, RAD51, TALDO1, PFKM, MB, APEX2, PGK2, ZNF79, SLC4A7, PPP1R8, ASRGL1, COPRS, FBP1, ATP8A1, NPTN, ACE, PECR, CTRB2, CTRB1,
AHSA1, PPP4R1, BIN2, NAPG, FDX1, NCAPD3, DNAH8, CYRIB, PUM3, H6PD, DNAJB1, GZMM, CYCS, CORT, NRBF2, DNAJC28, OGDH, MCF2, GFM1, ATIC, DNAL1, MIA, ATP4A, ATP12A, RCL1,
LINS1, BLMH, GLRX, RPS8, LOC112694756, PSCA, AMT, PTGDR, CFAP92, ISL2, ZNF675, FBXO8, PLPBP, PCCB, WAC, AP1S1, UQCC2, STON2, DLL3, CAPN9, AP2S1, OSER1, KLK4, ADHFE1, PDE6B,
ALAD, TBL1X, CARS1, GKAP1, PGK1, UBL4A, SHPRH, MBOAT2, CCDC81, TMEM190, LALBA, AGBL2, DPP4, ZNF77, BLVRB, ATP6V1E1, CARS2, MPLKIP, TTLL2, OAT, CDV3, HAMP, SHMT1, CYP2C19, GAPDHS,
RPL3, IFITM5, MPZ, RBKS, H1-6, CA5B, CCNI, RPL4, PHGDH, CA13, AKAP5, CALU, RAB40AL, PDHB, PTGES2, NNT, CACNB2, BIN3, SERPINA5, PACC1, GSR, TXN2, AMY2B, SIM2, MTCH1,
CA1, CWC15, GAPDH, MYB, CA14, BACE1, CA8, SLC35B2, TM4SF18, FA2H, CYP1A2, PPM1A, XYLB, LACTB, AMY1B, TPI1, MSRB2, SLC11A1, PKN2, CD200, AMY2A, MRPL30, ACAA1, ASPN, POLR2F,
PIGP, PXDNL, PXDN, OPN4, NFIX, SDHA, GALK1, CPB1, SFTPA1, RAX, KRT6A, HPD, TAAR1, TMEM208, LDHD, SLC25A3, PRDX2, SRP54, GP2, TSPO2, OTUB2, ZC4H2, LOC102724560, TG, ENPEP,
PRDX5, TTC1, NACA2, REXO2, SNRNP48, SFTPA2, TMEM150A, TRIM6-TRIM34, IFT172, XPNPEP3, DNAJC7, BIN1, PPA1, SPSB3, CHRM2, PPOX, ARHGEF6, PYGB, TFPI, UPF1, PNLIP, CIAO3, MMUT, SP3, CIRBP,
FADS2, METTL9, WNK1, COPG1, GGT1, ANKRD55, APCS, COA4, TAF10, ACSS2, TMPRSS11E, CTDSPL, TARS3, PTBP3, CHAC2, IFRD2, ARSL, PNPT1, FAM3B, UQCRFS1, PNMA2, PAPSS1, SELENOI, PCDHB16, MBTPS2,
ADGB, TGDS, CPOX, SKIC8, HPGDS, EPRS1, TSFM, NLRP8, PPP3R2, CA12, RAX2, LGALS12, NSF, FTH1, CA3, PTGS2, MXRA8, MNT, GBP1, TARS2, ENKUR, OTOR, MGAM, PAPSS2, PSMD5,
ALDH3B2, SRXN1, CFAP45, REPS2, LOX, ACAA2, GGNBP2, RPL12, ZNF335, TUBA1C, MTCH2, COPS9, FARSB, USH2A, CDO1, STOM, CA9, PCBP3, OXA1L, ARSJ, IFNW1, NLRP3, HTRA4, SHC2, FAIM,
TARS1, BEST2, PAQR7, UTP25, TKT, CPA1, CCL4, NCBP3, KRT27, TPRN, TTR, GALP, PSPH, RTTN, KIF6, STXBP6, RETSAT, GLUL, MN1, NXN, ST8SIA4, LCK, EME2, PSAT1, MEP1A,
GALT, GAS2, FUT2, ERC2, CHML, INS, HADHB, CTAG1B, FDPS, MRS2, ORM2, TMEM37, PPP3R1, GPKOW, CPA4, KLHDC2, SMAD4, EDC4

Link: http://amigo.geneontology.org/amigo/term/GO:0030089
